Set: PMC6995218-12864 2020 6525 MOESM3 ESM.xlsx-D2FAST48h Vs D2REFED4h 641 AR-D-Symbol AR
Species: Homo sapiens
Database: Enrichr library Rummagene transcription factors
Study: PMC6995218
Set type: gene sets mined from supplementary tables of open-access papers
Resource: https://rummagene.com/

Genes (640):
PPP2R2A, CD151, UPP2, BCL2L1, CCDC167, SNRPD1, YWHAH, ERG28, MGLL, HYOU1, MSMO1, ZNF593, SKAP2, ANGEL2, COPS3, EIF3M, YIPF5, USP14, SNRPB2, PLIN2, COA7, BATF3, CDCA7L, CENPK, MXD4,
SRP68, GMNN, NSUN5, SPG21, SIRT5, BCL2L14, CIDEA, KCTD14, ZNG1A, CREB3L3, TAPT1, IP6K2, RPLP1, SINHCAF, PRELID3B, PSMA7, UBAC1, TPST2, RHPN2P1, CEP20, PCBD2, TUBB3, ZC3H14, GATD1, SNX10,
RNF20, RAB6D, MFSD2A, RNF8, UFM1, DNAJC12, SLC25A20, PRRG1, ARID5B, GKAP1, FABP7, PGK1, SLC25A25, PSMD12, POMK, RPAP1, POP4, OSGIN1, AGTRAP, WDR77, HYKK, YPEL5, THAP4, CLDN1, PHGDH,
PSMC6, NSDHL, LONRF3, ADHFE1, RBBP4, ACTG1, ESD, DUSP3, RETSAT, ACSBG2, IGFBP7, USP4, PNRC1, TMPRSS12, SLBP, NUDT9, PWP1, ITPA, RBM18, CACYBP, EIF3J, PSMD3, F9, TNFRSF21, TEN1,
SRSF5, USP36, NR0B1, UBE3D, OTUD3, DCLRE1B, GGACT, TNFSF10, HAL, GPI, TXNDC11, ACOT11, CCT2, ADIPOR2, IGFBP2, ITM2B, TIMCC, GATAD1, AZIN1, F11, ATIC, MAP1LC3B, GTF2E2, PAQR5, IL33R,
ELOVL1, LDHB, POLR1C, ATAD3A, NSA2, ZNG1F, ACAT2, PEX11G, MDN1, BRMS1L, TAT, RAC1, COPS5, MRGBP, TPPP2, ABCG5, ACSL5, CDR2, CUTC, SGK1, AP3S2, CCDC82, RIF1, CYP4V2, KLHL2,
CCNE1, METAP1, HSP90B2P, COX5A, PECR, RHPN2, ANGPTL3, MST1, COMMD5, LSS, CCT5, KDM8, SIRT1, NUS1, NCOA4, UCK2, TCP1, ACLY, GDE1, RAD51, GCNT7, TMEM214, SNU13, TDG, PPARD,
PSMD14, AREG, SUPV3L1, SEC11C, SELENOS, SRP14, HMOX2, DHRS7, SNRPN, CAND1, ATL2, SESN1, MYBL2, YWHAE, PPP1R3C, VPS26A, TYMS, MIMS1, PSMD6, GMPPB, MRPS5, SAR1B, ATAD3C, CCT4, NEU2,
MSTO1, CYP51A1, PLPP6, RMC1, SEL1L, NCBP2L, FLNB, HNRNPDL, DNAJC8, GNL3, ACAA1, SRM, ZNG1E, PRMT7, TFG, POPDC3, TBL1XR1, MANF, ABCG2, NR3C2, FADS2, NR3C1, HSPA4L, EIF2S2, HSP90AB3P,
ADAT2, NOM1, SLC25A33, DDX20, ME1, LSM10, NKRF, UBE2K, PITPNB, ADSL, NDRG1, UGT2A3, CCT8, NOPCHAP1, SIGIRR, F2RL1, ANAPC16, ACTR6, HAT1, ARPC2, EIF4A3, NCALD, PKP4, GRAMD1B, TRAF3IP2,
CAST, PSIP1, UBE2D3, SMIM8, RRP12, CSE1L, TM2D2, SRF, PSPC1, MDH1, TFDP1, GATM, PTP4A2, ADCY5, SH3KBP1, DYNC1LI1, PRKAB1, LPL, ACO1, PSMG2, DMAC2L, SYDE2, DBF4, RASD1, ACOX1,
SKIC8, RAD21, ST14, TPM1, TIMP3, MAP2, KARS1, MAPK6, PGPEP1L, SIVA1, HSP90AB1, PDK3, MRAS, HNRNPH3, DPM1, MAGOH, POLR1F, PTBP1, HMGCR, MRPL22, MRPL40, PTDSS1, NUP50, SPCS3, RAN,
EIF3H, PARL, SLC16A2, NABP1, PDHA1, CTPS1, LETM2, NUP62, RIOK2, HSD11B2, SIRT3, FAM20B, RRP15, G3BP1, PA2G4, DNAJC18, SGSM3, RARS1, TBC1D15, ILKAP, FBXO8, FMO4, MALL, KYNU, PUS3,
ODC1, RXYLT1, NUBPL, CEPT1, KMO, NOP58, SDE2, MBTD1, KDELR2, MAP1LC3B2, RDH12, SMC4, LDHD, ECI2, CRELD2, HKDC1, SLC35B1, NSUN5P2, PDCD4, HADHB, NSMF, TRAF7, POLR1E, TLR5, GDI2,
DDX21, NOP2, COPE, DIO2, KANK3, ATAD3B, PSMD7, ACSL1, PTPRR, HSD17B7, PROZ, VMA12, PRELID3A, PPA1, DOLK, RPL7L1, SMARCB1, TDO2, LPCAT3, BRIX1, TLNRD1, WDR36, INSIG1, ZNF217, SRPK2,
KXD1, SLC18B1, NCBP2, CMSS1, CDV3, EXOSC3, RAD9B, KIF20A, NUTF2, TBCA, ESF1, ARRDC2, UVRAG, LOXL4, TFDP3, DHCR7, BLMH, LYN, NUP160, FBH1, CEP78, ELF3, BBOX1, ACAD11, MRPL38,
PTP4A3, SURF6, NUBP2, NIT1, FKBP5, EIF4EBP1, ACOT12, RRP9, FCF1, TMEM120A, PCNA, AACS, ELOVL5, PSMA5, TC2N, NUP37, RAB1A, DPYD, DLAT, LPIN2, UGP2, ELOVL6, BPHL, ZNG1B, SFXN5,
RANBP1, FAM20C, NUP43, RABGAP1L, BPNT2, TBCE, SLC41A3, TCP11L2, STEAP3, TK1, RPA2, PRMT3, CYP4A22, MAT1A, FBXO48, KBTBD2, ATF3, DDX27, MCM2, DUSP14, PSMC1, MID2, ISCA2, PIGM, BRI3BP,
NDUFB6, SLC39A6, TFAM, NUBP1, ZNHIT6, AKAP9, SLC35H1, SIRT6, HSPA8, PSMG3, PYCR2, E2F1, GJA1, ZNF383, FST, SLC16A5, HSPA5, AMD1, LRRC31, ORAI2, DHCR24, KLF6, SSR1, LHPP, SLC25A29,
TMEM229B, PRPS2, MBP, LRRD1, CDK19, EPCAM, EFHC1, ATP5PB, PID1, NUDT21, MTRFR, RPA3, SLC29A1, VSNL1, NT5C2, RHOC, EIF3F, TACR3, CTDSPL, TAX1BP3, HPF1, HNRNPA2B1, ANKLE2, NOL6, METAP2,
COMMD1, CCT7, TOB1, BARD1, SLC2A12, JUN, SLC22A13, CISH, GOLGA7, AIDA, TM4SF4, ADH5, FBXW8, IDO2, COQ10B, ETF1, RAB6C, PNRC2, WAPL, EPHB2, CCT6A, EREG, CSTF1, YARS1, HSP90B1,
PIP5K1A, YPEL1, SCCPDH, SNURF, DUSP4, CREB5, GLUL, FDX1, DHODH, ABCG8, CBR1, NOP16, NKX6-2, MRPL37, FTCD, EHHADH, RAB6A, FZD4, EIF2A, HOOK1, ABCB4, POLB, DKC1, LYAR, MPI,
SLC25A3, ZSWIM7, GEMIN6, CENPV, NRG4, SLC7A3, TBPL1, LGALSL, BLM, SRSF3, SPTSSB, GTF3A, NPM3, ZWILCH, BZW1, PXK, NFE2L2, RSU1, RRM2, IRF8, THAP12, CCDC134, AP1S3, TIPRL, EMG1,
RWDD2B, COMT, MCM5, FBF1, SAT1, CCDC59, PGM1, ORC5, RORA, MCEE, ZNG1C, HMOX1, PMEPA1, PACSIN3, RAMP3, HIPK2, WDR5, SKP2, CFAP298, PPFIBP1, NOL7, AIMP2, EIF5B, LRRC59, CCND1,
ELOVL2, DNAJC9, RBM45, ANKH, ZHX1, RPF1, MST1L, GPR180, TRNT1, HDDC2, ZFAND2A, BMP2K, GABARAPL2, METTL23, VMP1, PUM3, BNIP3, TFB1M, COL10A1, RPL21, RAP1GDS1, INTS13, SIL1, WDR12, NPL,
ZBTB25, FITM2, DYNLT1, TMEM234, MEMO1, SSRP1, USP10, PCMTD1, CHAF1B, SMIM20, MRPS18A, CYP4A11, PGGT1B, TXNL4B, PDE12
